Organism: Homo sapiens
Source: Enrichr library UK Biobank GWAS v1
Set type: genes mapped to variants associated with a trait
Resource: https://www.ukbiobank.ac.uk/tag/gwas/

Genes (70):
- ACHE (acetylcholinesterase (Yt blood group))
- ACTN4 (actinin alpha 4)
- ADPGK (ADP dependent glucokinase)
- ALG10 (ALG10 alpha-1,2-glucosyltransferase)
- ALG10B (ALG10 alpha-1,2-glucosyltransferase B)
- APOC1 (apolipoprotein C1)
- ARHGEF40 (Rho guanine nucleotide exchange factor 40)
- B3GNT7 (UDP-GlcNAc:betaGal beta-1,3-N-acetylglucosaminyltransferase 7)
- BCAT1 (branched chain amino acid transaminase 1)
- BRWD1 (bromodomain and WD repeat domain containing 1)
- CACNA1C (calcium voltage-gated channel subunit alpha1 C)
- CACNA1D (calcium voltage-gated channel subunit alpha1 D)
- CADM1 (cell adhesion molecule 1)
- CAPN12 (calpain 12)
- CCDC141 (coiled-coil domain containing 141)
- CD34 (CD34 molecule)
- CDH11 (cadherin 11)
- CEP85L (centrosomal protein 85L)
- CHRM2 (cholinergic receptor muscarinic 2)
- CPNE8 (copine 8)
- DSP (desmoplakin)
- ELFN1 (extracellular leucine rich repeat and fibronectin type III domain containing 1)
- ESRRG (estrogen related receptor gamma)
- FADS2 (fatty acid desaturase 2)
- FHOD3 (formin homology 2 domain containing 3)
- FNDC3B (fibronectin type III domain containing 3B)
- GCKR (glucokinase regulator)
- GFRA3 (GDNF family receptor alpha 3)
- GINS1 (GINS complex subunit 1)
- GJA1 (gap junction protein alpha 1)
- GNGT1 (G protein subunit gamma transducin 1)
- GPATCH2 (G-patch domain containing 2)
- HCN4 (hyperpolarization activated cyclic nucleotide gated potassium channel 4)
- JOSD1 (Josephin domain containing 1)
- KCNJ5-AS1 (KCNJ5 antisense RNA 1)
- KDELR3 (KDEL endoplasmic reticulum protein retention receptor 3)
- KIAA1755 (KIAA1755)
- LMO4 (LIM domain only 4)
- MAPKAP1 (MAPK associated protein 1)
- MCTP2 (multiple C2 and transmembrane domain containing 2)
- MIR1-1HG (MIR1-1 host gene)
- MKLN1 (muskelin 1)
- MYH11 (myosin heavy chain 11)
- MYH6 (myosin heavy chain 6)
- MYRF (myelin regulatory factor)
- NEO1 (neogenin 1)
- NKX2-5 (NK2 homeobox 5)
- PALLD (palladin, cytoskeletal associated protein)
- PIK3R1 (phosphoinositide-3-kinase regulatory subunit 1)
- PKIB (cAMP-dependent protein kinase inhibitor beta)
- PPARGC1A (PPARG coactivator 1 alpha)
- RBL2 (RB transcriptional corepressor like 2)
- RCN1 (reticulocalbin 1)
- RGS6 (regulator of G protein signaling 6)
- RNF220 (ring finger protein 220)
- RRAS2 (RAS related 2)
- SALL1 (spalt like transcription factor 1)
- SCN5A (sodium voltage-gated channel alpha subunit 5)
- SGIP1 (SH3GL interacting endocytic adaptor 1)
- SLC12A9 (solute carrier family 12 member 9)
- SLC35F1 (solute carrier family 35 member F1)
- SPEG (striated muscle enriched protein kinase)
- SYT10 (synaptotagmin 10)
- TBC1D32 (TBC1 domain family member 32)
- TBX5 (T-box transcription factor 5)
- TCF21 (transcription factor 21)
- USP4 (ubiquitin specific peptidase 4)
- VSNL1 (visinin like 1)
- ZBTB38 (zinc finger and BTB domain containing 38)
- ZNF219 (zinc finger protein 219)

Gene set: Pulse rate 4194 raw
